# myelodysplastic syndromes

Organism: Homo sapiens
Source: Harmonizome dataset GAD Gene-Disease Associations
Set type: disease
Association: gene-disease associations curated from genetic association studies
Measurement: genetic association by data aggregation from genome-wide association and other genetic association studies

Genes (12):
XRCC3, TET2, ERCC2, GSTA1, NQO1, GSTT1, GSTM1, RAD51, CYP3A4, CYP2C19, GSTP1, HAX1
